Organism: Canis lupus familiaris
Source: Gene Ontology annotations
Aspect: molecular function
Evidence codes: IEA electronic annotation

Genes annotated directly (1):
- RAB26 (RAB26, member RAS oncogene family): enables, IEA

GO term: GMP binding
Binding to GMP, guanosine monophosphate.
Identifier: GO:0019002
Parent terms: is a guanyl ribonucleotide binding; is a anion binding
